# PD089404

Organism: Homo sapiens
Source: Probes & Drugs

Targets (4):
- SLC6A4 (solute carrier family 6 member 4): cellular pActivity 7.72
- SLC6A3 (solute carrier family 6 member 3): cellular pActivity 5.85
- KCNH2 (potassium voltage-gated channel subfamily H member 2): biochemical pActivity 5.53
- SLC6A2 (solute carrier family 6 member 2): cellular pActivity 7.6
